Organism: Homo sapiens
Source: Enrichr library Enrichr Users Contributed Lists 2020
Set type: gene lists contributed by users
Resource: https://maayanlab.cloud/Enrichr

Genes (762):
CDK5RAP1 NEK9 TMEM217 KRT6B DRC10 DDX55 GRM4 WBP2NL GABRR2 OR6C75 CNPPD1 PTMA ADAMTS14 PCMTD2 DNAJB12 GPR20 PDS5A MEFV GALNT6 CYP11B1 ZNF268 SYN3 LEMD2 NEURL1 PEX5
DTX1 TRAPPC9 AVPI1 STXBP6 ATF1 NFAM1 TAF8 EP300 KRT6A KDM2B CSNK2A3 MPPED1 KCNIP2 TJAP1 PXT1 VWA3A PHB2 DNAH10 CCND2 SLF2 OTOA EBF4 MROH8 ZFP57 SLA2
INHA KLC1 HADHB C1S NOMO2 SCAND1 PLD4 TRIM15 MAPK14 CACNA1H FAHD2A DRG1 SCLY SUN5 UGT1A10 MAPKAPK5 CASP16P YLPM1 APOBEC3B CYB5B UBTD1 PKD1L3 TP53INP2 BIK POLR3E
JRK RHOH PDE6D SRMS TRAF7 CHMP4BP1 ITCH KCNB1 NDUFB10 LTBR TESPA1 KIF26A CNNM2 ACVR1B RNF4 SMPD3 PER2 FGD2 PTGIS DHX35 ARHGAP8 ADCY9 NOP56 PRPH2 HLA-DQB2
CHST3 SLC23A2 ABCF1 EPPK1 MRPL33 ANKRD16 TCF23 LIMK2 PPARD SUPT7L TMEM121 NDST2 ASB1 GNPTG TAF11 PDCD11 ISCA2 GGA2 COG7 PRSS22 INPP5D MTFP1 BLCAP MYT1 MIR484
RIPOR3 ADAM6 ASXL1 RHOT2 FARP2 HIGD1C CCDC92 MLXIP DIS3L2 TNXB UNC5B PFDN4 RPL3 COL11A2 MAPK4 MEIOB PHF21B VPS33A RD3L FENDRR ATP2A2 HCAR2 RRN3P2 ZFYVE28 MDGA1
LHX5 EFCAB6 PALB2 NT5C2 RFPL4AL1 SNN PAM16 SUSD2 ADD1 PEBP4 RILPL1 HCAR3 TMEM239 DGKQ DENND3 WDR97 PTK7 GALR3 SACK1C TULP1 GINS3 ROMO1 CTNNBL1 TGFB3 MAPRE3
MMP19 MYOZ1 AP3M1 PRR14 FBXW4 SFI1 PNPLA1 NPM3 RFC1 GPATCH2L KNTC1 CABIN1 ALDH2 A4GALT MCU SH3BP2 IFT81 RPL7L1 APOBEC3H FGFR3 FAM193A MTCH1 BATF TGM2 DEPDC5
DLGAP4 TRAPPC2L GRK3 IFI27L1 ERBB3 DPYSL5 CAPN11 DHRS4L1 FAHD2B PIM1 CNOT9 KRT85 RRP7A GDI2 KRT1 ATP23 RSL1D1 DUSP16 MRPL14 NDUFA9 TBC1D22A RTL6 IGLL1 RNF39 TMED10
CREBBP UBE2L5 RPS18 DDX19A SIPA1L1 NCOA5 CSRNP2 NEUROD4 SLC24A4 COMMD5 CHMP4B VPS4A PCYOX1 COX16 OR2C1 TOGARAM2 TNXA MANBAL APOBEC3D XPO5 SLC17A9 SEMA4F SPRYD3 KRT74 EPB41L1
HSPA12B SEH1L ARMC9 SLC35F6 CIT AGPAT1 RBCK1 LY6G5B GLI1 SLCO4A1 CLCN7 SRF SETD1B ESRRB HMGA1 PARN TNRC6B FAM186A TMPRSS6 ADAM20 NUCLEOLIN MUC21 CTDSP2 DPH3P1 MMP11
ADORA2A PPP1R13B SERPIND1 LRIG3 CDC42BPB OTOF KREMEN2 ZNF629 ATP6V0A2 HTT ZFP90 ELOVL3 ENTPD5 OS9 MARK3 KIF3C LITAF ENTHD1 SCARB1 AP5S1 FBXO31 RNF8 WFDC8 TXNDC11 APOBEC3G
ZFAND3 RPS6KL1 PKIG NDRG4 IGLL5 VAC14 TTPAL SOX18 TST RNF25 PLA2G12B SLC25A17 TP53RK TTLL5 BLOC1S2 CLEC16A SAMHD1 TACR2 SLC38A7 XRCC6 DYNLRB1 VWA7 SEC31B GGT1 MCHR1
LYNX1 SPON2 AACS OTUB2 GUCA1ANB-GUCA1A FGF23 NMRAL1 VPREB1 RNF24 DOK1 PTPN1 MAPRE1 MOB1A TNFRSF17 UBE2L3 VEGFA WNT7B SPDEF SREBF2 RRP12 ZBTB9 KCTD13 CLEC18A ERN2 ASPRV1
APOBEC3F TRAFD1 CYP27A1 FRS3 TCF15 CD19 PACSIN1 DDR1 NOMO3 TANGO6 BCDIN3D SGSM1 TBC1D14 PROCR CSE1L NLRC3 IFT43 AXIN1 ADGRF3 VDAC2 GDF11 ATXN1L SNAP29 BPIFB1 BRI3BP
SMAGP SEC14L4 KIF3B TIMP3 ZNF318 MAP1LC3A NCOR2 RANGAP1 NOB1 CFAP263 UBN1 GTPBP1 GBF1 ANAPC5 KCNQ2 FCF1 ZNF836 FAM227A SGPL1 ATXN10 SPATC1 MIR203A GGT2P TGM3 PDPK2P
ZNF251 IFT172 ADSL PRSS8 PNOC GALNT16 TMEM191C UPB1 SNX29P2 SLC4A11 ANKRD13A PNPLA3 CNBD2 EYA2 TMEM217B B3GNT4 WBP1L WNK1 PIK3AP1 KCNG1 B4GALNT3 SNX17 FBXL19 ZNF696 TRIOBP
ERC1 MED6 KRT80 VAMP1 OR6C70 ANGPT4 SNRPC CALB2 STX4 ADK VSX2 BTRC HK1 CIITA KRT78 SRPK1 ADAM17 CHADL CHD6 SYNDIG1L SLC4A8 TMEM191B ACSF3 MSANTD1 LRTM2
TRERF1 BPI CSNK1E HECTD4 AHCY AIFM3 BAK1 SLC2A10 TMED6 UTP4 OCSTAMP ZNF335 CATSPERQ FITM2 SPATA25 HLA-DRA BFAR NQO2 LAG3 PTPN11 TRAP1 GAREM2 MDFI PRF1 CRYBB2
UBC POLR3H IDE TMEM120B TBX3 ANKRD33 DGCR8 ABCC1 RASAL1 ABCC6 INA SCARF2 SLC35E4 RMI2 ATG101 DOK7 KRT6C TM9SF3 DCP1B FAM117B NOMO1 SMAD2 ZNF410 UQCC1 ATXN2
KRT86 CYP11B2 SULF2 ATG4B BRD2 GAL3ST2 RPRD1B RRP7BP ZNF76 RBL1 DHX16 SSTR5 SNTA1 SNAI1 CKB BPIFB4 IFI27 JPH2 PTPRA OAS3 GGT3P NPTXR NUDT3 TP53TG5 RFLNA
SCUBE1 TRAF3 STAU1 WFDC13 ZCCHC14 ATF4 NFKB2 KIAA1671 CSNK2A1 MC4R CREBL2 MSLN NAA60 TSC2 ING4 DHRS4L2 UGT1A8 MRPS18A SRSF3 CLEC18B PARVG DGKD CNNM3 RAB11FIP3 PRMT7
DHTKD1 HAUS3 URAHP FBLN1 KCNS1 SLC9A8 RFPL4A SDSL ECI1 FOXJ2 UBR2 EIF2B2 CACNA2D4 ZNF276 VPS37B ANKS1A GGTLC3 PDCD1 GUCA1A CFAP70 TRIM8 EEF2K PHF20 GGTLC2 GOT2
ZNF484 ADAM1A IL4R HLA-DQB1 ATRN SLC30A3 ARFGAP3 POLL PITPNM2 PICK1 MVP TEAD4 RFPL2 CDK2 ELMO2 RAB10 MYH11 PDGFB TUG1 TBX5 ACTR1A LIN52 CLEC18C B4GALT5 TCP11
MAPK3 CUX2 ZNF664 USP40 PEX6 SLC8B1 SEZ6L HAS3 ASXL2 USP49 CDH3 ZNF841 ERLIN1 CLPSL2 LZTS2 TLX1 SLC44A4 KIFC1 FBXO7 JPT2 NCOA6 DHRS2 KRT76 MYO18B CISTR
PALD1 STK4 MPHOSPH9 EXOSC6 TFCP2 ZCCHC8 KDM5A RPP21 NSD2 PARVB MXD4 ANXA7 RAD52 CYP2D7 ZNF267 RGS11 KMT5A PRR5 CCDC62 AAR2 LRRC43 DNMT3A NEUROG3 ABCD4 BRPF3
SLC22A7 STMN3 CACNA1I DXO KIF5A RBX1 SNX29 TPI1 RAD21L1 SCARA5 PTK2 BCL7A GRK4 KCNK3 GNB1L MRPS10 SLC5A1 LTBP2 MIF IHH SCRT2 NOP2 WFDC2 WNT10A RFPL3
RRN3 JDP2 SCN8A SLC17A2 DNASE1 UBR5 MEI1 LYNX1-SLURP2 ZSCAN26 TMPRSS12 ASIP RBM19 YWHAQ ZNF280B SLC26A8 PTPN2 XRCC3 ITPA PPP3CB MIR203B ASCC1 ABHD16B DSN1 DHRS4 FIGNL2
CPNE5 EIF2S2 HYDIN HGFAC SRC GPIHBP1 TMEM265 ARL3 MICALL1 TRPC4AP DTNB NELFCD MICU1 GGTLC1 PRR14L TPTEP2-CSNK1E HOXC13 ARFGEF2 CYP2D6 OST4 DPH3 SPOCK2 UGT1A9 TMEM179 LDB1
DNMBP SPATA2 PDPK1 DDX17 PACSIN2 GRAP2 KRT8 DIP2B NME3 EFR3B DNAJC9 ABCA17P METTL1 NINJ2 ACSS2 ADIG DCTPP1 WWP2 PPP1R7 BAIAP2L2 RFPL1 ASPNAT UGT1A7 PRR35 LRRC74B
PPIL1 RBPJL SERPINB9 TOB2 IFI27L2 EEF1D PPP3CC RTCB OR9K2 INPP5J SORBS3 CCDC167

Set: GE-K9-4-bed
